# Wnt Signaling Pathway Netpath(Homo sapiens)

Organism: Homo sapiens
Source: Harmonizome dataset WikiPathways Pathways 2014
Set type: pathway

Genes (51):
AKT1 APC ARRB2 AXIN1 AXIN2 BCL9 CCND1 CDK6 CSNK1A1 CSNK1D CSNK1E CSNK1G1 CTBP1 CTNNB1 DVL1 DVL2 DVL3 FRAT1 GCKR GJA1 GSK3A GSK3B LEF1 LRP5 LRP6
MAP3K7 MAPK1 MAPK8 MAPK9 MTOR MYC NFATC2 NLK PI4K2A PIP5K1B PPARG PRKCA PRKCB PRKCG RAC1 RHOA ROR1 ROR2 RYK SOX1 TCF3 TCF4 TCF7L2 TEK TSC1
TSC2

Link: http://www.wikipathways.org/instance/WP363_r78571
